Set: organic cyclic compound binding (part 1 of 2)
Species: Homo sapiens
Database: Harmonizome dataset GO Molecular Function Annotations 2015
Description: Interacting selectively and non-covalently with an organic cyclic compound, any molecular entity that contains carbon arranged in a cyclic molecular structure. (Gene Ontology, GO_0097159)
Link: http://amigo.geneontology.org/amigo/term/GO:0097159
Set type: molecular function

Genes (5603):
A1CF AACS AADAT AAK1 AARS1 AARS2 AASDH AATF ABAT ABCA1 ABCA10 ABCA12 ABCA13 ABCA2 ABCA3 ABCA4 ABCA5 ABCA6 ABCA7 ABCA8 ABCA9 ABCB1 ABCB10 ABCB11 ABCB4
ABCB5 ABCB6 ABCB7 ABCB8 ABCB9 ABCC1 ABCC10 ABCC11 ABCC12 ABCC2 ABCC3 ABCC4 ABCC5 ABCC6 ABCC8 ABCC9 ABCD1 ABCD2 ABCD3 ABCD4 ABCE1 ABCF1 ABCF2 ABCF3 ABCG1
ABCG2 ABCG4 ABCG5 ABCG8 ABI2 ABL1 ABL2 ABT1 ABTB1 ACAA2 ACACA ACACB ACAD10 ACAD11 ACAD8 ACAD9 ACADL ACADM ACADS ACADSB ACADVL ACCS ACCSL ACD ACIN1
ACLY ACO1 ACOT12 ACOX1 ACOX2 ACOX3 ACR ACSBG1 ACSBG2 ACSF2 ACSF3 ACSL1 ACSL3 ACSL4 ACSL5 ACSL6 ACSM1 ACSM2A ACSM2B ACSM3 ACSM4 ACSM5 ACSM6 ACSS1 ACSS2
ACSS3 ACTA1 ACTA2 ACTB ACTBL2 ACTC1 ACTG1 ACTG2 ACTL6A ACTN1 ACTN4 ACTR1A ACTR1B ACTR2 ACTR3 ACTR3B ACTR3C ACTR8 ACVR1 ACVR1B ACVR1C ACVR2A ACVR2B ACVRL1 ADA
ADAD1 ADAD2 ADAR ADARB1 ADARB2 ADAT1 ADCK1 ADCK2 ADCY1 ADCY10 ADCY2 ADCY3 ADCY4 ADCY5 ADCY6 ADCY7 ADCY8 ADCY9 ADD1 ADGB ADH4 ADK ADNP ADNP2 ADORA1
ADRA2A ADRA2B ADRA2C ADRB1 ADRB2 ADRB3 ADSS1 ADSS2 AEBP1 AEBP2 AEN AFF2 AFF3 AFG1L AFG2A AFG2B AFG3L2 AFM AGAP1 AGAP2 AGAP3 AGFG1 AGGF1 AGK AGO1
AGO2 AGO3 AGO4 AGPS AGXT AGXT2 AHCTF1 AHCY AHDC1 AHNAK AHR AHRR AIFM1 AIFM2 AIFM3 AIM2 AIMP1 AIRE AK1 AK2 AK3 AK5 AK6 AK7 AK8
AK9 AKAP1 AKAP17A AKAP7 AKAP8 AKAP8L AKNA AKR1C1 AKR1C2 AKR1D1 AKT1 AKT2 AKT3 ALAS1 ALAS2 ALB ALDH18A1 ALDH1A1 ALDH1A3 ALDH6A1 ALDH9A1 ALDOA ALG13 ALK ALKBH5
ALKBH8 ALPK1 ALPK2 ALPK3 ALX1 ALX3 ALX4 ALYREF AMBP AMHR2 ANG ANHX ANKK1 ANKRD1 ANKRD17 ANKRD30A ANP32A ANXA1 ANXA11 ANXA2 ANXA6 ANXA7 AOX1 APAF1 APEH
APEX1 APEX2 API5 APLF APLP2 APOA1 APOA2 APOA5 APOBEC1 APOBEC2 APOBEC3B APOBEC3C APOBEC3F APOBEC3G APOC3 APOD APOE APOF APP APRT APTX AQR AR ARAF ARCN1
ARF1 ARF3 ARF4 ARF5 ARF6 ARFIP2 ARFRP1 ARGFX ARHGAP35 ARHGAP5 ARHGEF1 ARHGEF28 ARHGEF5 ARID1A ARID1B ARID2 ARID3A ARID3B ARID3C ARID4A ARID4B ARID5A ARID5B ARIH2 ARL1
ARL10 ARL11 ARL13A ARL13B ARL14 ARL15 ARL16 ARL2 ARL3 ARL4A ARL4C ARL4D ARL5A ARL5B ARL5C ARL6 ARL6IP4 ARL8A ARL8B ARL9 ARNT ARNT2 ARPP21 ARRB1 ARX
ASCC1 ASCC3 ASCL1 ASCL2 ASCL3 ASCL4 ASH1L ASH2L ASNS ASPDH ASS1 ASXL1 ASXL2 ASXL3 ATAD1 ATAD2 ATAD2B ATAD3A ATAD3B ATAD3C ATAD5 ATF1 ATF2 ATF3 ATF4
ATF5 ATF6 ATF6B ATF7 ATL1 ATL2 ATL3 ATM ATMIN ATOH1 ATOH7 ATOH8 ATP10A ATP10B ATP10D ATP11A ATP11B ATP11C ATP12A ATP13A1 ATP13A2 ATP13A3 ATP13A4 ATP13A5 ATP1A1
ATP1A2 ATP1A3 ATP1A4 ATP2A1 ATP2A2 ATP2A3 ATP2B1 ATP2B2 ATP2B3 ATP2B4 ATP2C1 ATP2C2 ATP4A ATP5F1A ATP5F1B ATP5F1C ATP5F1D ATP6AP1 ATP6V1A ATP6V1B1 ATP6V1B2 ATP7A ATP7B ATP8A1 ATP8A2
ATP8B1 ATP8B2 ATP8B3 ATP8B4 ATP9A ATP9B ATR ATRX ATXN1 ATXN1L ATXN2 ATXN2L ATXN3L AUH AURKA AURKB AURKC AXL BACC1 BACH1 BACH2 BAG4 BAHD1 BANF1 BANF2
BANP BARD1 BARHL1 BARHL2 BARX1 BARX2 BASP1 BATF BATF2 BATF3 BAZ1B BAZ2A BAZ2B BBS10 BBS12 BBX BCCIP BCKDK BCL11A BCL11B BCL2 BCL3 BCL6 BCL6B BCLAF1
BCOR BCR BCS1L BDH2 BDP1 BHLHA15 BHLHA9 BHLHE23 BHLHE40 BHLHE41 BICC1 BLK BLM BLZF1 BMAL1 BMAL2 BMP2K BMPR1A BMPR1B BMPR2 BMS1 BMX BNC1 BNC2 BOD1L1
BOLL BOP1 BPTF BRAF BRAP BRCA1 BRCA2 BRD4 BRD7 BRD9 BRIP1 BRIX1 BRPF1 BRSK1 BRSK2 BST2 BSX BTAF1 BTF3 BTK BUB1 BUB1B BUD13 BUD23 BYSL
BZW1 C11orf68 C14orf93 C1D C1orf35 C1orf52 C1QBP C2orf15 C4BPA CACNA1B CACTIN CAD CALB1 CALCOCO1 CALR CAMK1 CAMK1D CAMK1G CAMK2A CAMK2B CAMK2D CAMK2G CAMK4 CAMKK1 CAMKK2
CAMKV CAMTA1 CAMTA2 CANX CAPRIN1 CAPRIN2 CARF CARHSP1 CARM1 CARNS1 CARS1 CARS2 CASC3 CASK CASP8AP2 CAST CASZ1 CAT CAV1 CAVIN1 CBFB CBLIF CBR3 CBR4 CBX2
CBX4 CBX6 CBX7 CBX8 CC2D1A CC2D1B CCAR1 CCAR2 CCDC124 CCDC137 CCDC47 CCDC59 CCDC86 CCDC9 CCDC9B CCNT1 CCT2 CCT3 CCT4 CCT5 CCT6A CCT6B CCT7 CCT8 CCT8L2
CD320 CDA CDC34 CDC40 CDC42 CDC42BPA CDC42BPB CDC42BPG CDC42EP4 CDC45 CDC5L CDC6 CDC7 CDK1 CDK10 CDK11A CDK11B CDK12 CDK13 CDK14 CDK15 CDK16 CDK17 CDK18 CDK19
CDK2 CDK20 CDK3 CDK4 CDK5 CDK5RAP2 CDK6 CDK7 CDK8 CDK9 CDKL1 CDKL2 CDKL3 CDKL4 CDKL5 CDKN2A CDKN2AIP CDT1 CDX1 CDX2 CDX4 CEBPA CEBPB CEBPD CEBPE
CEBPG CEBPZ CELF1 CELF2 CELF3 CELF4 CELF5 CELF6 CENPA CENPB CENPBD1P CENPC CENPE CENPT CENPW CEP104 CERK CERS2 CERS3 CERS4 CERS5 CERS6 CETP CFAP20 CFAP65
CFTR CGAS CGGBP1 CHAMP1 CHCHD1 CHD1 CHD1L CHD2 CHD3 CHD4 CHD5 CHD6 CHD7 CHD8 CHD9 CHDH CHEK1 CHEK2 CHERP CHFR CHKA CHKB CHLSN CHRAC1 CHST12
CHST15 CHTF18 CHTOP CHUK CIART CIC CIITA CILK1 CIRBP CISD2 CIT CITED1 CIZ1 CKAP4 CKB CKM CKMT2 CLCN3 CLCN4 CLCN5 CLCN6 CLCN7 CLIP1 CLK1 CLK2
CLK3 CLK4 CLNS1A CLOCK CLP1 CLPB CLPX CLSPN CLTC CLUH CMPK1 CMPK2 CMSS1 CMTR1 CNBD2 CNBP CNGA1 CNGA2 CNGA3 CNGA4 CNGB1 CNGB3 CNOT1 CNOT4 CNOT6
CNOT7 CNOT8 CNP COA6 COASY COL14A1 COPS5 COQ6 COQ8A CORO1A CPEB1 CPEB2 CPEB3 CPEB4 CPLANE2 CPNE3 CPS1 CPSF1 CPSF2 CPSF3 CPSF4 CPSF4L CPSF6 CPSF7 CR2
CRAMP1 CRCP CREB1 CREB3 CREB3L1 CREB3L2 CREB3L3 CREB3L4 CREB5 CREBBP CREBL2 CREBRF CREBZF CREG1 CREG2 CREM CRIP1 CRKL CRNKL1 CRP CRX CRY1 CRY2 CRYL1 CRYM
CRYZ CRYZL1 CS CSAD CSDC2 CSDE1 CSF1R CSK CSNK1A1 CSNK1A1L CSNK1D CSNK1G1 CSNK1G2 CSNK1G3 CSNK2A1 CSNK2A2 CSNK2A3 CSRNP1 CSRNP2 CSRNP3 CSRP1 CSTB CSTF1 CSTF2 CSTF2T
CSTF3 CTBP1 CTBP2 CTC1 CTCF CTCFL CTH CTIF CTNNA1 CTNNB1 CTPS1 CTPS2 CTU1 CTU2 CUBN CUL4B CUL9 CUX1 CUX2 CWC15 CWC22 CXXC1 CXXC5 CYB5A CYB5B
CYB5D1 CYB5D2 CYB5R3 CYB5R4 CYBA CYBB CYC1 CYCS CYGB CYP11A1 CYP11B1 CYP11B2 CYP17A1 CYP19A1 CYP1A1 CYP1A2 CYP1B1 CYP20A1 CYP21A2 CYP24A1 CYP26A1 CYP26B1 CYP26C1 CYP27A1 CYP27B1
CYP27C1 CYP2A13 CYP2A6 CYP2A7 CYP2B6 CYP2C18 CYP2C19 CYP2C8 CYP2C9 CYP2D6 CYP2E1 CYP2F1 CYP2J2 CYP2R1 CYP2S1 CYP2U1 CYP2W1 CYP39A1 CYP3A4 CYP3A43 CYP3A5 CYP3A7 CYP46A1 CYP4A11 CYP4A22
CYP4B1 CYP4F11 CYP4F12 CYP4F2 CYP4F22 CYP4F3 CYP4F8 CYP4V2 CYP4X1 CYP4Z1 CYP51A1 CYP7A1 CYP7B1 CYP8B1 D2HGDH DACH1 DACH2 DALRD3 DAO DAP3 DAPK1 DAPK2 DAPK3 DARS1 DARS2
DAZ1 DAZ2 DAZ3 DAZ4 DAZAP1 DAZL DBF4 DBF4B DBP DBR1 DBX1 DBX2 DCAF1 DCAF13 DCAKD DCANP1 DCD DCK DCLK1 DCLK2 DCLK3 DCN DCP1B DCP2 DCPS
DCTPP1 DDB1 DDB2 DDC DDIT3 DDN DDR1 DDR2 DDX1 DDX10 DDX11 DDX17 DDX18 DDX19A DDX19B DDX20 DDX21 DDX23 DDX24 DDX25 DDX27 DDX28 DDX31 DDX39A DDX39B
DDX3X DDX3Y DDX4 DDX41 DDX42 DDX43 DDX46 DDX47 DDX49 DDX5 DDX50 DDX51 DDX52 DDX53 DDX54 DDX55 DDX56 DDX59 DDX6 DDX60 DDX60L DEAF1 DECR1 DEDD DEDD2
DEK DENND4A DENR DGCR8 DGKA DGKB DGKD DGKE DGKG DGKH DGKI DGKK DGKQ DGKZ DGUOK DHCR24 DHFR DHFR2 DHODH DHRS3 DHTKD1 DHX15 DHX16 DHX29 DHX30
DHX32 DHX33 DHX34 DHX35 DHX36 DHX37 DHX38 DHX40 DHX57 DHX58 DHX8 DHX9 DIAPH1 DICER1 DIDO1 DIMT1 DIRAS1 DIRAS2 DIRAS3 DIS3 DIS3L DIS3L2 DKC1 DLD DLX1
DLX2 DLX3 DLX4 DLX5 DLX6 DMBX1 DMC1 DMGDH DMPK DMRT1 DMRT2 DMRT3 DMRTA1 DMRTA2 DMRTB1 DMRTC2 DMTF1 DNA2 DNAH1 DNAH10 DNAH11 DNAH12 DNAH14 DNAH2 DNAH3
DNAH5 DNAH6 DNAH7 DNAH8 DNAH9 DNAJA1 DNAJA2 DNAJA3 DNAJA4 DNAJC1 DNAJC17 DNAJC2 DNAJC21 DNAJC27 DNASE1L1 DNASE1L2 DNASE1L3 DNASE2 DND1 DNM1 DNM1L DNM2 DNM3 DNMT1 DNMT3A
DNMT3B DNTT DNTTIP1 DNTTIP2 DOT1L DPF2 DPH6 DPPA5 DPRX DPYD DPYS DQX1 DR1 DRAP1 DRC11 DRD1 DRD2 DRD3 DRD4 DRD5 DRG1 DRG2 DRGX DROSHA DSCC1
DSP DSTYK DTD1 DTYMK DUOX1 DUOX2 DUS1L DUS2 DUS3L DUS4L DUSP11 DUSP14 DUT DUX1 DUX3 DUX4L4 DUXA DXO DYNC1H1 DYNC1LI1 DYNC1LI2 DYNC2H1 DYRK1A DYRK1B DYRK2
DYRK3 DYRK4 DZIP3 E2F1 E2F2 E2F3 E2F4 E2F5 E2F6 E2F7 E2F8 E4F1 EAF2 EARS2 EBF1 EBF2 EBF3 EBF4 EBNA1BP2 EDC3 EDF1 EEF1A1 EEF1A2 EEF1AKMT1 EEF1B2
EEF1D EEF1G EEF2 EEFSEC EEPD1 EFL1 EFTUD2 EGFR EGR1 EGR2 EGR3 EGR4 EHD1 EHD2 EHD3 EHD4 EHF EIF1 EIF1AD EIF1AX EIF1AY EIF1B EIF2A EIF2AK1 EIF2AK2
EIF2AK3 EIF2AK4 EIF2B1 EIF2B2 EIF2B3 EIF2B4 EIF2B5 EIF2D EIF2S1 EIF2S2 EIF2S3 EIF3A EIF3B EIF3C EIF3CL EIF3D EIF3E EIF3F EIF3G EIF3H EIF3I EIF3J EIF3K EIF3L EIF3M
EIF4A1 EIF4A2 EIF4A3 EIF4B EIF4E EIF4E1B EIF4E2 EIF4E3 EIF4ENIF1 EIF4G1 EIF4G2 EIF4G3 EIF4H EIF5 EIF5A EIF5A2 EIF5AL1 EIF5B EIF6 ELAC2 ELAPOR1 ELAVL1 ELAVL2 ELAVL3 ELAVL4
ELF1 ELF2 ELF3 ELF4 ELF5 ELK1 ELK3 ELK4 ELL3 ELOA ELOA2 ELOA3BP ELOA3DP EME1 EME2 EMG1 EMX1 EMX2 EN1 EN2 ENDOD1 ENDOG ENDOU ENDOV ENO1
ENOX1 ENOX2 ENPP1 ENPP2 ENPP3 ENTPD1 ENTPD2 ENTPD3 ENTPD8 EOMES EP300 EP400 EPAS1 EPB42 EPHA1 EPHA10 EPHA2 EPHA3 EPHA4 EPHA5 EPHA6 EPHA7 EPHA8 EPHB1 EPHB2
EPHB3 EPHB4 EPHB6 EPPK1 EPRS1 EPX ERAL1 ERAS ERBB2 ERBB3 ERBB4 ERCC1 ERCC2 ERCC3 ERCC4 ERCC5 ERCC6 ERCC6L ERCC6L2 ERF ERG ERH ERI1 ERI2 ERI3
ERN1 ERN2 ESF1 ESR1 ESR2 ESRP1 ESRP2 ESRRA ESRRB ESRRG ESX1 ETF1 ETFA ETFDH ETNK1 ETNK2 ETNPPL ETS1 ETS2 ETV1 ETV2 ETV3 ETV3L ETV4 ETV5
ETV6 ETV7 EVX1 EVX2 EWSR1 EXD1 EXD2 EXD3 EXO1 EXO5 EXOG EXOSC1 EXOSC10 EXOSC2 EXOSC3 EXOSC4 EXOSC5 EXOSC6 EXOSC7 EXOSC8 EXOSC9 EYA1 EZH2 EZR FA2H
FAAP100 FAAP24 FABP1 FADS1 FADS2 FADS3 FAM114A2 FAM120A FAM120C FAM133B FAM170A FAM171B FAM20B FAM32A FAM50A FAM90A1 FAN1 FANCG FANCI FANCM FARS2 FARSA FARSB FASN FASTK
FASTKD1 FASTKD2 FASTKD3 FASTKD4 FASTKD5 FAU FBH1 FBL FBP1 FBRSL1 FBXL19 FBXO21 FCF1 FCSK FDPS FDXACB1 FECH FEN1 FER FERD3L FES FEV FEZF1 FEZF2 FGFR1
FGFR2 FGFR3 FGFR4 FGR FHIT FICD FIGLA FIGN FIGNL1 FIGNL2 FIP1L1 FIZ1 FKBP10 FKBP11 FKBP14 FKBP1A FKBP1B FKBP2 FKBP3 FKBP4 FKBP5 FKBP6 FKBP7 FKBP8 FKBP9
FKBPL FLAD1 FLI1 FLNA FLNB FLT1 FLT3 FLT4 FLVCR2 FLYWCH1 FLYWCH2 FMO1 FMO2 FMO3 FMO4 FMO5 FMR1 FNDC3A FNDC3B FOLR1 FOLR2 FOLR3 FOS FOSB FOSL1
FOSL2 FOXA1 FOXA2 FOXA3 FOXB1 FOXB2 FOXC1 FOXC2 FOXD1 FOXD2 FOXD3 FOXD4 FOXD4L1 FOXD4L3 FOXD4L4 FOXD4L5 FOXD4L6 FOXE1 FOXE3 FOXF1 FOXF2 FOXG1 FOXH1 FOXI1 FOXI2
FOXI3 FOXJ1 FOXJ2 FOXJ3 FOXK1 FOXK2 FOXL1 FOXL2 FOXM1 FOXN1 FOXN2 FOXN3 FOXN4 FOXO1 FOXO3 FOXO4 FOXP1 FOXP2 FOXP3 FOXP4 FOXQ1 FOXR1 FOXR2 FOXRED2 FOXS1
FPGS FPGT FRG1 FRK FSAF1 FSCN1 FTCD FTSJ3 FUBP1 FUBP3 FUS FXR1 FXR2 FYN FYTTD1 G3BP1 G3BP2 G6PD GABPA GABPB1 GABPB2 GAD1 GAD2 GADD45A GADL1
GAK GAL3ST3 GAL3ST4 GALK1 GALK2 GANAB GAPDH GAPDHS GAR1 GARS1 GART GATA1 GATA2 GATA3 GATA4 GATA5 GATA6 GATAD1 GATAD2A GATAD2B GATB GATC GBP1 GBP2 GBP3
GBP4 GBP5 GBP6 GBP7 GBX1 GBX2 GC GCAT GCDH GCFC2 GCH1 GCK GCLC GCM1 GCM2 GCN1 GDI2 GDPGP1 GEM GEMIN5 GEN1 GET3 GFER GFI1 GFI1B
GFM1 GFM2 GIGYF2 GIMAP1 GIMAP2 GIMAP4 GIMAP5 GIMAP6 GIMAP7 GIMAP8 GIMD1 GIN1 GK GK2 GK5 GLDC GLI1 GLI2 GLI3 GLI4 GLIS1 GLIS2 GLIS3 GLMP GLRX3
GLUD1 GLUD2 GLUL GLYCTK GLYR1 GMDS GMEB1 GMEB2 GMPPB GMPS GNA11 GNA12 GNA13 GNA14 GNA15 GNAI1 GNAI2 GNAI3 GNAL GNAO1 GNAQ GNAS GNAT1 GNAT2 GNAT3
GNAZ GNE GNL1 GNL2 GNL3 GNL3L GNMT GOLGB1 GON4L GOT1 GOT1L1 GOT2 GPANK1 GPATCH1 GPATCH11 GPATCH2 GPATCH3 GPATCH8 GPBP1 GPBP1L1 GPD1 GPD1L GPER1 GPHN GPKOW
GPN1 GPN2 GPN3 GPR143 GPR183 GPT GPT2 GRB2 GRB7 GRHL1 GRHL2 GRHL3 GRHPR GRK1 GRK2 GRK3 GRK4 GRK5 GRK6 GRK7 GRN GRPEL1 GRPEL2 GRSF1 GRWD1
GSC GSC2 GSK3A GSK3B GSPT1 GSPT2 GSR GSS GSX1 GSX2 GTF2A1 GTF2A1L GTF2B GTF2E1 GTF2E2 GTF2F1 GTF2F2 GTF2H3 GTF2H5 GTF2I GTF2IRD1 GTF2IRD2 GTF2IRD2B GTF3A GTF3C1
GTF3C2 GTF3C3 GTF3C4 GTF3C5 GTF3C6 GTPBP1 GTPBP10 GTPBP2 GTPBP3 GTPBP4 GTPBP6 GTPBP8 GUCY1A1 GUCY1A2 GUCY1B1 GUCY2C GUCY2D GUCY2F GUF1 GUK1 GZF1 H1-0 H1-1 H1-10 H1-2
H1-3 H1-4 H1-5 H1-6 H1-7 H1-8 H2AB1 H2AC1 H2AC12 H2AC14 H2AC20 H2AC21 H2AC25 H2AC6 H2AC7 H2AJ H2AX H2AZ1 H2AZ2 H2BC1 H2BC11 H2BC12 H2BC13 H2BC14 H2BC15
H2BC17 H2BC18 H2BC21 H2BC26 H2BC3 H2BC5 H2BC9 H2BW1 H2BW2 H3-4 H3-5 H4C7 H6PD HACL1 HACL2 HADH HADHA HADHB HAND1 HAND2 HAO1 HAO2 HARS1 HARS2 HASPIN
HBB HBD HBE1 HBG1 HBG2 HBM HBP1 HBQ1 HBS1L HBZ HCK HCN1 HCN2 HCN3 HCN4 HDAC1 HDAC2 HDAC3 HDAC4 HDAC5 HDAC6 HDC HDGF HDGFL2 HDLBP
HDX HEATR1 HEATR6 HEBP1 HELB HELLS HELQ HELT HELZ2 HEMK1 HEMK2 HENMT1 HERC2 HERC5 HES1 HES2 HES3 HES4 HES5 HES6 HES7 HESX1 HEXIM1 HEXIM2 HEY1
HEY2 HEYL HFM1 HHAT HHEX HIBADH HIC1 HIC2 HIF1A HIF3A HINFP HINT1 HINT2 HINT3 HIPK1 HIPK2 HIPK3 HIPK4 HIVEP1 HIVEP2 HIVEP3 HJURP HK1 HK2 HK3
HKDC1 HLCS HLF HLTF HLX HMBOX1 HMCES HMG20A HMG20B HMGA1 HMGA2 HMGB1 HMGB2 HMGB3 HMGB4 HMGCR HMGN1 HMGN2 HMGN3 HMGN4 HMGN5 HMGXB3 HMGXB4 HMOX1 HMX1
HMX2 HMX3 HNF1A HNF1B HNF4A HNF4G HNRNPA0 HNRNPA1 HNRNPA1L2 HNRNPA2B1 HNRNPA3 HNRNPAB HNRNPC HNRNPCL1 HNRNPCL2 HNRNPD HNRNPDL HNRNPF HNRNPH1 HNRNPH2 HNRNPH3 HNRNPK HNRNPL HNRNPLL HNRNPM
HNRNPR HNRNPU HNRNPUL1 HNRNPUL2 HOMEZ HOPX HOXA1 HOXA10 HOXA11 HOXA13 HOXA2 HOXA3 HOXA4 HOXA5 HOXA6 HOXA7 HOXA9 HOXB1 HOXB13 HOXB2 HOXB3 HOXB4 HOXB5 HOXB6 HOXB7
HOXB8 HOXB9 HOXC10 HOXC11 HOXC12 HOXC13 HOXC4 HOXC5 HOXC6 HOXC8 HOXC9 HOXD1 HOXD10 HOXD11 HOXD12 HOXD13 HOXD3 HOXD4 HOXD8 HOXD9 HP1BP3 HPGD HPRT1 HR HRAS
HRG HRH1 HRH2 HRH3 HRH4 HS3ST5 HSD11B2 HSD17B10 HSF1 HSF2 HSF4 HSF5 HSP90AA1 HSP90AB1 HSP90B1 HSPA12A HSPA12B HSPA13 HSPA14 HSPA1L HSPA2 HSPA4 HSPA4L HSPA5 HSPA6
HSPA8 HSPA9 HSPB1 HSPD1 HSPE1 HSPE1-MOB4 HSPH1 HTATSF1 HTR1B HTR1D HTR1E HTR1F HTR2A HTR2B HTR2C HTR3A HTT HUNK HUWE1 HYOU1 IARS1 IARS2 IBA57 IDE IDH1
IDH2 IDH3A IDH3B IDH3G IDNK IDO1 IDO2 IFI16 IFIH1 IFIT1 IFIT2 IFIT5 IFT22 IFT27 IFT57 IGF1R IGF2BP1 IGF2BP2 IGF2BP3 IGHMBP2 IKBKB IKBKE IKZF1 IKZF2 IKZF3
IKZF4 IKZF5 ILF2 ILF3 ILK IMMT IMP3 IMP4 IMPDH1 IMPDH2 ING2 INO80 INSM1 INSM2 INSR INSRR IP6K1 IP6K2 IP6K3 IPMK IPO5 IPPK IRAK1 IRAK2 IRAK3
IRAK4 IREB2 IRF1 IRF2 IRF3 IRF4 IRF5 IRF6 IRF7 IRF8 IRF9 IRGC IRGM IRGQ IRX1 IRX2 IRX3 IRX4 IRX5 IRX6 ISG20 ISG20L2 ISL1 ISL2 ISX
ITK ITM2B ITM2C ITPA ITPK1 ITPKA ITPKB ITPKC IVD IWS1 IZUMO1R JAK1 JAK2 JAK3 JAKMIP1 JARID2 JAZF1 JCHAIN JDP2 JMJD6 JRKL JUN JUNB JUND KALRN
KARS1 KAT6A KAT6B KATNA1 KATNAL1 KATNAL2 KCNAB1 KCNH1 KCNIP3 KCNJ1 KCNJ10 KCNJ11 KCNJ8 KCNT2 KCTD12 KDM1A KDM1B KDM2A KDM2B KDM3A KDM5A KDM5B KDM5C KDM5D KDM6A
KDM6B KDR KHDC1 KHDC3L KHDC4 KHDRBS1 KHDRBS2 KHDRBS3 KHK KHNYN KHSRP KIAA0232 KIAA1586 KIF11 KIF12 KIF13A KIF13B KIF14 KIF15 KIF16B KIF17 KIF18A KIF18B KIF19 KIF1A
KIF1B KIF1C KIF20A KIF20B KIF21A KIF21B KIF22 KIF23 KIF24 KIF25 KIF26A KIF26B KIF27 KIF2A KIF2B KIF2C KIF3A KIF3B KIF3C KIF4A KIF4B KIF5A KIF5B KIF5C KIF6
KIF7 KIF9 KIFC1 KIFC2 KIFC3 KIN KIT KL KLF1 KLF10 KLF11 KLF12 KLF13 KLF15 KLF16 KLF17 KLF2 KLF3 KLF4 KLF5 KLF6 KLF7 KLF8 KLF9 KLLN
KMO KMT2A KMT2B KMT2C KMT2D KNOP1 KPNA2 KPNB1 KRABD1 KRABD2 KRABD4 KRABD5 KRAS KRI1 KRR1 KRT18 KSR1 KSR2 KTI12 KTN1 KYAT1 KYAT3 KYNU LANCL2 LARP1
LARP1B LARP4 LARP4B LARP6 LARP7 LARS1 LARS2 LAS1L LATS1 LATS2 LBR LBX1 LBX2 LCK LCOR LCORL LDB1 LDHB LDHD LEF1 LEMD3 LENEP LEUTX LGALS1 LGALS3
LHFPL6 LHX1 LHX2 LHX3 LHX4 LHX5 LHX6 LHX8 LHX9 LIG1 LIG3 LIG4 LIMK1 LIMK2 LIN28A LIN28B LIN54 LLPH LMBRD1 LMO2 LMO4 LMTK1 LMTK2 LMTK3 LMX1A
LMX1B LOC102724334 LOC81691 LONP1 LONP2 LPO LRGUK LRP1 LRPPRC LRRC47 LRRC59 LRRFIP1 LRRK1 LRRK2 LRWD1 LSG1 LSM1 LSM10 LSM11 LSM14A LSM14B LSM2 LSM3 LSM4 LSM5
LSM6 LSM7 LSM8 LTA4H LTB4R LTF LTK LUC7L LUC7L2 LUC7L3 LYAR LYL1 LYN LZTS1 MACF1 MACROH2A1 MACROH2A2 MAEL MAF MAF1 MAFA MAFB MAFF MAFG MAFK
MAGI1 MAGI3 MAGOH MAGOHB MAK MAK16 MANF MAOB MAP1S MAP2K1 MAP2K2 MAP2K3 MAP2K4 MAP2K5 MAP2K6 MAP2K7 MAP3K1 MAP3K10 MAP3K11 MAP3K12 MAP3K13 MAP3K14 MAP3K15 MAP3K19 MAP3K2
MAP3K20 MAP3K21 MAP3K3 MAP3K4 MAP3K5 MAP3K6 MAP3K7 MAP3K8 MAP3K9 MAP4 MAP4K1 MAP4K2 MAP4K3 MAP4K4 MAP4K5 MAPK1 MAPK10 MAPK11 MAPK12 MAPK13 MAPK14 MAPK15 MAPK3 MAPK4 MAPK6
MAPK7 MAPK8 MAPK9 MAPKAPK2 MAPKAPK3 MAPKAPK5 MAPRE1 MARF1 MARK1 MARK2 MARK3 MARK4 MARS1 MARS2 MAST1 MAST2 MAST3 MAST4 MASTL MAT1A MAT2A MATK MATR3 MAX MAZ
MB MBD1 MBD2 MBD3 MBD4 MBD5 MBD6 MBNL1 MBNL2 MBNL3 MCAT MCCC1 MCCC2 MCM10 MCM2 MCM3 MCM3AP MCM4 MCM5 MCM6 MCM7 MCM8 MCM9 MCMDC2 MCTS1
MDH1 MDH2 MDN1 ME1 ME2 ME3 MECOM MECP2 MED1 MED12 MED26 MEF2A MEF2C MEF2D MEIOB MEIS1 MEIS2 MEIS3 MELK MEN1 MEOX1 MEOX2 MEPCE MERTK MESP1
MESP2 MET METAP2 METTL1 METTL14 METTL16 METTL3 METTL4 METTL5 MEX3A MEX3B MEX3C MEX3D MFAP1 MFN1 MFN2 MGA MGMT MICAL1 MICAL2 MICAL3 MIDEAS MIEF1 MIER1 MIER2
MIER3 MIF4GD MINK1 MIOX MIS18BP1 MITF MIXL1 MKI67 MKKS MKNK1 MKNK2 MKRN1 MKRN2 MKX MLF1 MLH1 MLH3 MLKL MLLT1 MLLT10 MLX MLXIP MLXIPL MMAA MMAB
MMACHC MMUT MND1 MNDA MNT MNX1 MOCOS MOCS1 MOCS3 MOK MOS MOV10 MOV10L1 MPG MPHOSPH10 MPHOSPH6 MPO MRAS MRE11 MRM1 MRM3 MRPL1 MRPL10 MRPL11 MRPL12
MRPL13 MRPL14 MRPL15 MRPL16 MRPL18 MRPL2 MRPL20 MRPL21 MRPL22 MRPL23 MRPL27 MRPL28 MRPL3 MRPL32 MRPL37 MRPL39 MRPL4 MRPL40 MRPL41 MRPL42 MRPL43 MRPL44 MRPL54 MRPL58 MRPL9
MRPS11 MRPS12 MRPS14 MRPS15 MRPS17 MRPS21 MRPS23 MRPS24 MRPS26 MRPS28 MRPS30 MRPS31 MRPS35 MRPS5 MRPS6 MRPS7 MRPS9 MRTFA MRTO4 MSC MSGN1 MSH2 MSH3 MSH4 MSH5
MSH6 MSI1 MSI2 MSL3 MSN MST1R MSX1 MSX2 MT-CO1 MTA1 MTA2 MTA3 MTARC1 MTARC2 MTCL1 MTDH MTERF1 MTERF2 MTERF3 MTERF4 MTF1 MTF2 MTG1 MTG2 MTHFD1
MTHFD1L MTHFR MTHFSD MTIF2 MTIF3 MTNR1A MTO1 MTOR MTPAP MTR MTREX MTRF1 MTRF1L MTRFR MTRR MUC1 MUS81 MUSK MVD MVK MX1 MX2 MXD1 MXD3 MXD4
MXI1 MYB MYBBP1A MYBL1 MYBL2 MYC MYCL MYCN MYEF2 MYF5 MYF6 MYH1 MYH10 MYH11 MYH13 MYH14 MYH15 MYH2 MYH3 MYH4 MYH6 MYH7 MYH7B MYH8 MYH9
MYLK MYLK2 MYLK3 MYLK4 MYNN MYO10 MYO15A MYO16 MYO18A MYO18B MYO19 MYO1A MYO1B MYO1C MYO1D MYO1E MYO1F MYO1G MYO3A MYO3B MYO5A MYO5B MYO5C MYO6 MYO7A
MYO7B MYO9A MYO9B MYOCD MYOD1 MYOG MYPOP MYRF MYSM1 MYT1 MYT1L MZF1 N4BP2 NAA15 NABP1 NABP2 NACA NACC2 NADK NADK2 NADSYN1 NAF1 NAGK NAIP NANOG
NANOGNB NANOS1 NANOS2 NANOS3 NAP1L1 NAP1L4 NARS1 NARS2 NAT10 NAT14 NAV2 NAXD NAXE NBN NCBP1 NCBP2 NCBP3 NCOA1 NCOA5 NCOR1 NCOR2 NDN NDOR1 NDUFA10 NDUFA13
NDUFS2 NDUFV1 NDUFV3 NEIL1 NEIL2 NEIL3 NEK1 NEK10 NEK11 NEK2 NEK3 NEK4 NEK5 NEK6 NEK7 NEK8 NEK9 NELFE NENF NEUROD1 NEUROD2 NEUROD4 NEUROD6 NEUROG1 NEUROG2
NEUROG3 NFAT5 NFATC1 NFATC2 NFATC3 NFATC4 NFE2 NFE2L1 NFE2L2 NFE2L3 NFIA NFIB NFIC NFIL3 NFIX NFKB1 NFKB2 NFRKB NFS1 NFX1 NFXL1 NFYA NFYB NFYC NGB
NGDN NGRN NHEJ1 NHLH1 NHLH2 NHP2 NIF3L1 NIFK NIM1K NIN NIP7 NKAP NKIRAS1 NKIRAS2 NKRF NKX1-2 NKX2-1 NKX2-2 NKX2-3 NKX2-4 NKX2-5 NKX2-6 NKX2-8 NKX3-1 NKX3-2
NKX6-1 NKX6-2 NKX6-3 NLK NLRC3 NLRC4 NLRC5 NLRP1 NLRP10 NLRP11 NLRP12 NLRP13 NLRP14 NLRP2 NLRP3 NLRP4 NLRP5 NLRP6 NLRP7 NLRP8 NLRP9 NLRX1 NMD3 NME1 NME3
NME4 NME5 NME6 NME7 NME8 NME9 NMNAT1 NMNAT2 NMNAT3 NMRK1 NMRK2 NMUR2 NNT NOA1 NOBOX NOC2L NOC3L NOC4L NOCT NOD1 NOD2 NOL10 NOL11 NOL12 NOL3
